GO term: heterotrimeric G-protein complex
Species: Rattus norvegicus
Database: Gene Ontology annotations
Description: Any of a family of heterotrimeric GTP-binding and hydrolyzing proteins; they belong to a superfamily of GTPases that includes monomeric proteins such as EF-Tu and RAS. Heterotrimeric G-proteins consist of three subunits; the alpha subunit contains the guanine nucleotide binding site and possesses GTPase activity; the beta and gamma subunits are tightly associated and function as a beta-gamma heterodimer; extrinsic plasma membrane proteins (cytoplasmic face) that function as a complex to transduce signals from G protein-coupled receptors to an effector protein.
Identifier: GO:0005834
Parent terms: is a plasma membrane protein complex; is a GTPase complex; part of extrinsic component of cytoplasmic side of plasma membrane
Aspect: cellular component
Evidence codes: IBA biological aspect of ancestor; IDA direct assay; IEA electronic annotation; ISO sequence orthology; TAS traceable author statement

Genes annotated directly (23):
- Gna11 (G protein subunit alpha 11): part of, IDA PMID:21812758; IBA
- Gng2 (G protein subunit gamma 2): part of, IEA
- Gna14 (G protein subunit alpha 14): part of, IBA; IEA
- Gnb5 (G protein subunit beta 5): part of, TAS PMID:9622245; IBA
- Gnb3 (G protein subunit beta 3): part of, IBA; IEA; ISO
- Gng12 (G protein subunit gamma 12): part of, IEA
- Gnaz (G protein subunit alpha z): part of, TAS PMID:16157560; IBA; IEA
- Gna12 (G protein subunit alpha 12): part of, TAS PMID:12623966; IBA
- Gngt1 (G protein subunit gamma transducin 1): part of, IDA PMID:11931744; IEA; IBA; ISO
- Gnb1 (G protein subunit beta 1): part of, IDA PMID:11931744; IDA PMID:21812758; TAS PMID:9622245; IBA; 1 more
- Gnai1 (G protein subunit alpha i1): part of, TAS PMID:11923410; IBA; ISO
- Gng8 (G protein subunit gamma 8): part of, TAS PMID:7896821; IEA; IBA
- Gnat1 (G protein subunit alpha transducin 1): part of, IDA PMID:11931744; IBA; IEA
- Gpr88 (G-protein coupled receptor 88): part of, ISO
- Gnat2 (G protein subunit alpha transducin 2): part of, IBA; IEA
- Gnb4 (G protein subunit beta 4): part of, IBA; ISO
- Gngt2 (G protein subunit gamma transducin 2): part of, IEA; ISO
- Gnao1 (G protein subunit alpha o1): part of, IBA; ISO
- Gnaq (G protein subunit alpha q): part of, IDA PMID:21812758; IEA; IBA
- Gnas (GNAS complex locus): part of, IDA PMID:15297467; IBA; IEA
- Gng10 (G protein subunit gamma 10): part of, IDA PMID:9622245; IEA
- Gnat3 (G protein subunit alpha transducin 3): part of, IBA; IEA; ISO
- Gng13 (G protein subunit gamma 13): part of, IEA; ISO

Genes annotated directly: part of, IBA (7):
- ENSRNOG00000066938
- Gna13 (G protein subunit alpha 13)
- Gna15 (G protein subunit alpha 15)
- Gnai2 (G protein subunit alpha i2)
- Gnai3 (G protein subunit alpha i3)
- Gnal (G protein subunit alpha L)
- Gnb2 (G protein subunit beta 2)

Genes annotated directly: part of, IEA; IBA (6):
- Gng7 (G protein subunit gamma 7)
- Gng14 (G protein subunit gamma 14)
- Gng5 (G protein subunit gamma 5)
- Gng3 (G protein subunit gamma 3)
- Gng4 (G protein subunit gamma 4)
- Gng11 (G protein subunit gamma 11)
